# cell surface

Organism: Schizosaccharomyces pombe
Source: Gene Ontology annotations
Aspect: cellular component
Evidence codes: EXP inferred from experiment; HDA high-throughput direct assay; IBA biological aspect of ancestor; IC inferred by curator; IDA direct assay; IEA electronic annotation; ISM sequence model; ISS sequence or structural similarity; NAS non-traceable author statement; TAS traceable author statement

The external part of the cell wall and/or plasma membrane.

Genes annotated directly (16):
- bgl2 (glucan beta-glucosidase Bgl2): is active in, IBA
- map2 (P-factor pheromone Map2): is active in, IC PMID:8314086
- meu7 (alpha-amylase 4): is active in, IC
- SPOM_SPAC1039.02 (phosphoprotein phosphatase): is active in, ISS
- SPOM_SPAC27E2.01 (glycosyl hydrolase family 13 protein): is active in, IC | located in, IEA
- ecm33 (extracellular leucine-rich repeat domain, receptor L domain-like Ecm33): is active in, IDA PMID:20032302; EXP PMID:22848669; IDA PMID:24454826
- eng1 (cell septum surface endo-1,3-beta-glucanase Eng1): is active in, IDA PMID:12665550; IBA
- SPOM_SPAPB18E9.04C (uncharacterized protein): is active in, NAS | located in, IEA
- adg2 (protein adg2): is active in, TAS PMID:12845604
- eng2 (endo-1,3(4)-beta-glucanase): is active in, IBA
- knh4 (protein knh4): is active in, TAS PMID:12845604
- SPOM_SPCC11E10.09C (alpha-amylase-like protein): is active in, IC | located in, IEA
- map4 (agglutination protein Map4): located in, EXP PMID:16857197; IEA
- mug57 (protein mug57): is active in, ISM
- gto2 (alpha-glucosidase): is active in, HDA PMID:10759889
- cbm1 (cellulose-binding domain-containing protein): is active in, TAS PMID:12845604

Genes annotated directly: is active in, NAS (8):
- SPOM_SPAC977.12 (L-asparaginase)
- SPOM_SPBPB21E7.09 (L-asparaginase)
- SPOM_SPAC186.03 (L-asparaginase)
- gas5 (1,3-beta-glucanosyltransferase Gas5)
- krp1 (kexin)
- meu17 (glucan-alpha-1,4-glucosidase)
- SPOM_SPBPB8B6.05C (L-asparaginase)
- mug191 (alpha-1,6-mannanase)

Genes annotated directly: located in, IEA (12):
mam3 mde5 pfl3 pfl4 pfl5 pfl6 pfl7 pfl8 pfl9 SPOM_SPAPB2C8.01 SPOM_SPBC1348.08C SPOM_SPBPB7E8.01

Further genes annotated to more specific terms (25):
ags1, SPOM_SPCC306.11, mtl3, aah1, gas1, shu1, aah3, plb2, SPOM_SPAC212.08C, pfl2, SPOM_SPAC27E2.11C, SPOM_SPBPJ4664.02, SPOM_SPAC750.07C, sxa1, aah2, SPOM_SPCC24B10.06, dfg502, SPOM_SPAC212.12, gsf2, asl1, SPOM_SPBP19A11.02C, frp1, knh3, dfg501, gas2

Identifier: GO:0009986
Synonyms: cell associated; cell bound
Parent terms: is a cellular anatomical structure
Child terms with annotated genes: external side of plasma membrane (25); external side of cell wall (10)
